Organism: Caenorhabditis elegans
Source: WormBase anatomy annotations

Genes expressed here (2):
- elt-6 (Transcription factor elt-6): WBPaper00040986; WBPaper00004833
- egl-18 (Putative transcription factor egl-18): WBPaper00004833

Genes expressed here: WBPaper00040986 (5):
- cdc-5L (Cell division cycle 5-like protein)
- nhr-49 (NR LBD domain-containing protein;Nuclear hormone receptor family member nhr-49)
- pal-1 (Homeobox protein pal-1)
- R144.3 (C2H2-type domain-containing protein)
- saeg-2 (Suppressor of activated egl-4 protein 2)

Structure: MSppapaa
embryonic cell
Identifier: WBbt:0006539
Parent terms: is a embryonic cell
